Organism: Bacillus subtilis 168
Source: iModulonDB, dataset modulome
Method: independent component analysis of an RNA expression compendium
Expression variance explained: 2.45%

Member genes:
- ybfE (BSU_02180): unknown
- ybfF (BSU_02190): unknown
- ybfG (BSU_02200): putative pepdidoglycan binding protein [Cell wall/membrane/envelope biogenesis]
- bstG (BSU_05630): bacillithiol S-transferase, nuclease inhibitor [Function unknown]
- xlyB (BSU_12460): N-acetylmuramoyl-L-alanine amidase [Cell wall/membrane/envelope biogenesis]
- pghB (BSU_12480): phage-derived gamma polyglutamic acid hydrolase [Function unknown]
- yjzJ (BSU_12519): unknown
- xkdB (BSU_12520): unknown [Transcription]
- xkdC (BSU_12530): unknown [Replication, recombination and repair]
- ykzK (BSU_12539): unknown
- xkdD (BSU_12540): unknown
- xtrA (BSU_12550): unknown
- xpf (BSU_12560): PBSX prophage RNA polymerase sigma factor [Transcription]
- xtmA (BSU_12570): PBSX terminase (small subunit) [Replication, recombination and repair]
- xtmB (BSU_12580): PBSX terminase (large subunit) [Function unknown]
- xkdE (BSU_12590): unknown [Function unknown]
- xkdF (BSU_12600): unknown [Replication, recombination and repair]
- xkdG (BSU_12610): unknown [Function unknown]
- ykzL (BSU_12619): unknown
- xkdH (BSU_12620): unknown
- xkdI (BSU_12630): unknown [Function unknown]
- xkdJ (BSU_12640): unknown [Function unknown]
- ykzM (BSU_12649): unknown [Function unknown]
- xkdK (BSU_12650): unknown [Function unknown]
- xkdM (BSU_12660): unknown [Function unknown]
- xkdN (BSU_12671): unknown [Function unknown]
- xkzB (BSU_12672): unknown
- xkdO (BSU_12680): unknown [Replication, recombination and repair]
- xkdP (BSU_12690): unknown [Function unknown]
- xkdQ (BSU_12700): unknown [Carbohydrate transport and metabolism]
- xkdR (BSU_12710): unknown [Function unknown]
- xkdS (BSU_12720): unknown [Function unknown]
- xkdT (BSU_12730): unknown [Function unknown]
- xkdU (BSU_12740): unknown [Function unknown]
- xkzA (BSU_12749): unknown [Function unknown]
- xkdV (BSU_12750): unknown [Function unknown]
- xkdW (BSU_12760): unknown [Function unknown]
- xkdX (BSU_12770): unknown [Function unknown]
- xepA (BSU_12780): PBSX prophage lytic exoenzyme [Function unknown]
- xhlA (BSU_12790): unknown [Function unknown]
- xhlB (BSU_12800): putative holin [Function unknown]
- xlyA (BSU_12810): N-acetylmuramoyl-L-alanine amidase [Cell wall/membrane/envelope biogenesis]
- fadG (BSU_14071): unknown [Cell wall/membrane/envelope biogenesis]
- ykzU (BSU_14072): unknown
- ymzEn (BSU_17266): conserved hypothetical protein; N-terminal part of YmzE
- ymzE/2 (BSU_17267): unknown
- bglC (BSU_18130): endo-1,4-beta-glucanase) [Carbohydrate transport and metabolism]
- xynC (BSU_18150): endo-xylanase
- xynD (BSU_18160): arabinoxylan arabinofuranohydrolase [Carbohydrate transport and metabolism]
- yngC (BSU_18190): unknown
- ppsE (BSU_18300): plipastatin synthetase
- yorB (BSU_20440): unknown
- polY2 (BSU_23710): translesion synthesis (TLS-) DNA polymerase Y2
- tagC (BSU_35770): unknown [Function unknown]

iModulon: Xre/Xpf iModulon
Regulator: Xre or Xpf
Category: Prophages
Overlap with the known regulon: precision 61%, recall 100%
